microRNA set: GO0009653 anatomical structure morphogenesis
Species: Homo sapiens
Database: miEAA, miRWalk GO mature

microRNAs (109):
hsa-let-7a-5p, hsa-let-7b-5p, hsa-let-7c-5p, hsa-let-7d-5p, hsa-let-7e-5p, hsa-miR-1-3p, hsa-miR-100-5p, hsa-miR-101-3p, hsa-miR-103a-3p, hsa-miR-10a-5p, hsa-miR-10b-5p, hsa-miR-122-5p, hsa-miR-1229-3p, hsa-miR-124-3p, hsa-miR-125a-3p, hsa-miR-125b-5p, hsa-miR-126-5p, hsa-miR-1260b, hsa-miR-128-3p, hsa-miR-130b-3p, hsa-miR-132-3p, hsa-miR-135b-5p, hsa-miR-141-3p, hsa-miR-142-3p, hsa-miR-145-5p,
hsa-miR-148b-3p, hsa-miR-149-5p, hsa-miR-155-5p, hsa-miR-15a-5p, hsa-miR-15b-5p, hsa-miR-16-5p, hsa-miR-17-3p, hsa-miR-17-5p, hsa-miR-181a-5p, hsa-miR-185-5p, hsa-miR-186-5p, hsa-miR-18a-3p, hsa-miR-18a-5p, hsa-miR-192-5p, hsa-miR-193b-3p, hsa-miR-194-5p, hsa-miR-195-5p, hsa-miR-196a-5p, hsa-miR-197-3p, hsa-miR-19b-3p, hsa-miR-200a-3p, hsa-miR-200b-3p, hsa-miR-200c-3p, hsa-miR-203a-3p, hsa-miR-204-5p,
hsa-miR-205-5p, hsa-miR-20b-5p, hsa-miR-21-5p, hsa-miR-210-3p, hsa-miR-215-5p, hsa-miR-218-5p, hsa-miR-219a-5p, hsa-miR-221-3p, hsa-miR-222-3p, hsa-miR-223-3p, hsa-miR-224-5p, hsa-miR-23b-3p, hsa-miR-24-3p, hsa-miR-25-3p, hsa-miR-26b-5p, hsa-miR-27b-3p, hsa-miR-30a-3p, hsa-miR-30b-5p, hsa-miR-30c-5p, hsa-miR-30d-5p, hsa-mir-31, hsa-miR-31-5p, hsa-miR-320a-3p, hsa-miR-324-3p, hsa-miR-324-5p,
hsa-miR-328-3p, hsa-miR-331-3p, hsa-miR-335-5p, hsa-miR-339-3p, hsa-miR-339-5p, hsa-miR-340-5p, hsa-miR-342-5p, hsa-miR-346, hsa-miR-34a-5p, hsa-miR-375-3p, hsa-miR-423-3p, hsa-miR-424-5p, hsa-miR-429, hsa-miR-484, hsa-miR-505-3p, hsa-miR-505-5p, hsa-miR-532-3p, hsa-miR-562, hsa-miR-615-3p, hsa-miR-652-3p, hsa-miR-7-5p, hsa-miR-744-5p, hsa-miR-766-3p, hsa-miR-769-3p, hsa-miR-769-5p,
hsa-miR-877-3p, hsa-miR-877-5p, hsa-miR-9-5p, hsa-miR-92a-3p, hsa-miR-92b-3p, hsa-miR-93-5p, hsa-miR-96-5p, hsa-miR-98-5p, hsa-miR-99a-5p
